pyridoxal phosphate binding (GO:0030170)
Rattus norvegicus, miEAA, GO Annotations indirect mature

microRNAs (2):
- rno-miR-23a-3p
- rno-miR-500-3p
